filamentous growth of a unicellular organism
Candida tropicalis MYA-3404, Gene Ontology annotations

The process in which a unicellular organism grows in a threadlike, filamentous shape.

Identifier: GO:0044180
Parent terms: is a filamentous growth
Aspect: biological process
Evidence codes: IEA electronic annotation

Genes annotated directly: acts upstream of or within, IEA (83):
RIM11 SMX4 SNU114 PBS2 CTRG_01437 CTRG_01915 PRK1 CTRG_01393 LSM6 CTRG_00651 CBK1 CTRG_01558 RAD53 CTRG_05433 PRP45 STT4 CTRG_00847 CTRG_01791 CTRG_03003 CTRG_05904 VPS41 CTRG_04974 RBF1 CTRG_05004 CTRG_02355
CTRG_00451 SUR7 CTRG_01581 BUD31 CKB1 SMD2 CEF1 INP51 CTRG_02990 CLA4 MEC1 CTRG_06062 SSK2 CTRG_02311 CTRG_02372 CTRG_03731 CTRG_03949 SOK1 BCK1 CTRG_03218 CTRG_03803 SWE1 CTRG_04349 PRP8 TPK1
SSU81 CTRG_03150 CTRG_01091 CTRG_05794 CTRG_05612 CKA2 CTRG_06067 CTRG_05461 GCR3 CTRG_01350 CTRG_01704 NPL3 EXM2 SPT5 CKB2 PRR2 CTRG_03391 SLN1 SMD3 PRP42 CTRG_00903 GIN4 CTRG_02207 CTRG_01370 ATG1
CTRG_00981 IRE1 CTRG_05775 SNP3 CTRG_06117 KIC1 YPT72 CTRG_01752
